Organism: Mus musculus
Source: miEAA, miRBase Cluster precursor

microRNAs (2):
mmu-mir-7067 mmu-mir-1969

microRNA set: chr8 70895508 70925618
